Gene set: GTP-Rho binding (GO:0017049)
Species: Caenorhabditis elegans
Database: WormEnrichr library Coexpression Predicted GO Molecular Function 2018
Set type: genes predicted for the term from their co-expression with genes already linked to it

Genes (162):
cyk-4, wht-2, atm-1, Y17G9B.4, chs-1, xpf-1, met-2, trm-1, Y73B6BL.29, tim-1, msh-6, gld-3, apc-17, dcap-2, rha-1, npp-10, icp-1, rcor-1, sftb-1, srgp-1, swd-2.2, vps-51, pold-1, wnk-1, imb-3,
gphr-1, mrp-7, npp-16, exo-1, cacn-1, clr-1, vps-15, T12C9.7, flad-1, npp-7, scc-1, scc-3, unc-71, npp-9, rrf-3, spd-2, ruvb-1, puf-7, fan-1, smu-1, mex-5, natc-1, dna-2, wago-1, exoc-7,
sel-5, smgl-2, xpc-1, sep-1, Y55F3AM.9, hmp-2, snpc-1.1, aars-1, wrn-1, ubc-6, cdk-11.1, aap-1, him-1, ama-1, zen-4, sin-3, lem-3, athp-2, pms-2, T16G12.6, rbg-1, lem-4, abi-1, polk-1, samp-1,
rpb-2, ythc-2, puf-8, cdk-8, nkcc-1, glh-2, fntb-1, dog-1, clk-2, npp-14, msh-5, depd-5, sna-1, parp-1, tbck-1, fbxl-2, mre-11, apc-1, mut-7, ztf-3, mex-1, klp-19, gck-1, glp-1, ZK973.1,
lsy-12, nfx-1, Y57A10A.31, tlk-1, ani-2, C27D9.1, tag-124, zyg-9, mes-4, par-3, wee-1.3, ced-4, hda-6, plk-1, cogc-2, mrp-4, lag-1, lat-1, F23H11.2, dcr-1, skpt-1, piga-1, lex-1, ani-3, polq-1,
nuaf-7, dscc-1, F52C6.3, inx-14, nmy-2, mes-6, vab-1, taf-1, fsn-1, fbf-1, lin-45, sinh-1, hira-1, mtg-1, eor-1, K12D12.5, pig-1, ari-1.4, rme-2, pign-1, trr-1, mes-1, kin-4, prp-8, math-33,
R05D3.8, jmjd-2, pole-1, gla-3, C24F3.2, taf-6.2, gly-14, rtel-1, snrp-200, panl-3, orc-1, spsb-2
